Organism: Homo sapiens
Source: miEAA, GO Annotations indirect mature

microRNAs (21):
hsa-miR-198 hsa-miR-29b-1-5p hsa-miR-3182 hsa-miR-329-3p hsa-miR-335-5p hsa-miR-362-3p hsa-miR-3620-3p hsa-miR-3941 hsa-miR-4292 hsa-miR-4303 hsa-miR-4682 hsa-miR-4793-3p hsa-miR-504-5p hsa-miR-555 hsa-miR-603 hsa-miR-6742-3p hsa-miR-6791-5p hsa-miR-6861-5p hsa-miR-6869-5p hsa-miR-7703 hsa-miR-8485

microRNA set: negative regulation of T-helper 1 cell differentiation (GO:0045626)
